BL132 (MSH6)
Homo sapiens, Harmonizome dataset NURSA Protein Complexes

Set type: protein complex
Association: protein-protein complex associations by identification of protein in complex recovered using IP-MS
Measurement: protein complex by immuno-precipitation followed by mass spectrometry

Genes (96):
- ACTB (actin beta)
- ACTC1 (actin alpha cardiac muscle 1)
- ACTL6A (actin like 6A)
- API5 (apoptosis inhibitor 5)
- ATP7A (ATPase copper transporting alpha)
- CCT2 (chaperonin containing TCP1 subunit 2)
- CCT3 (chaperonin containing TCP1 subunit 3)
- CDC42EP4 (CDC42 effector protein 4)
- CUL2 (cullin 2)
- DCD (dermcidin)
- DDB1 (damage specific DNA binding protein 1)
- DDX17 (DEAD-box helicase 17)
- DDX39A (DExD-box helicase 39A)
- DDX3Y (DEAD-box helicase 3 Y-linked)
- DDX46 (DEAD-box helicase 46)
- DDX47 (DEAD-box helicase 47)
- DDX5 (DEAD-box helicase 5)
- DSP (desmoplakin)
- EEF1A1 (eukaryotic translation elongation factor 1 alpha 1)
- EEF1A2 (eukaryotic translation elongation factor 1 alpha 2)
- EIF4A1 (eukaryotic translation initiation factor 4A1)
- EIF4A2 (eukaryotic translation initiation factor 4A2)
- EIF4A3 (eukaryotic translation initiation factor 4A3)
- GTF2I (general transcription factor IIi)
- GTF3C4 (general transcription factor IIIC subunit 4)
- HDAC1 (histone deacetylase 1)
- HLTF (helicase like transcription factor)
- HNRNPH2 (heterogeneous nuclear ribonucleoprotein H2)
- HNRNPK (heterogeneous nuclear ribonucleoprotein K)
- HNRNPM (heterogeneous nuclear ribonucleoprotein M)
- HNRNPU (heterogeneous nuclear ribonucleoprotein U)
- HSP90AA1 (heat shock protein 90 alpha family class A member 1)
- HSP90AB1 (heat shock protein 90 alpha family class B member 1)
- HSPA1B (heat shock protein family A (Hsp70) member 1B)
- HSPA1L (heat shock protein family A (Hsp70) member 1 like)
- HSPA5 (heat shock protein family A (Hsp70) member 5)
- HSPA6 (heat shock protein family A (Hsp70) member 6)
- HSPA8 (heat shock protein family A (Hsp70) member 8)
- HSPB1 (heat shock protein family B (small) member 1)
- HSPD1 (heat shock protein family D (Hsp60) member 1)
- IQGAP1 (IQ motif containing GTPase activating protein 1)
- KIFC1 (kinesin family member C1)
- KIFC3 (kinesin family member C3)
- KLF5 (KLF transcription factor 5)
- LMNA (lamin A/C)
- LOC100133029 (sirtuin 5 pseudogene)
- MAD1L1 (mitotic arrest deficient 1 like 1)
- MATR3 (matrin 3)
- MSH6 (mutS homolog 6)
- NAT10 (N-acetyltransferase 10)
- NOLC1 (nucleolar and coiled-body phosphoprotein 1)
- NUMA1 (nuclear mitotic apparatus protein 1)
- PARP1 (poly(ADP-ribose) polymerase 1)
- PBRM1 (polybromo 1)
- PCBP1 (poly(rC) binding protein 1)
- PCBP2 (poly(rC) binding protein 2)
- POLDIP3 (DNA polymerase delta interacting protein 3)
- POLR1A (RNA polymerase I subunit A)
- POLR1B (RNA polymerase I subunit B)
- POLR1C (RNA polymerase I and III subunit C)
- POLR1E (RNA polymerase I subunit E)
- POLR1G (RNA polymerase I subunit G)
- POLR2E (RNA polymerase II, I and III subunit E)
- PRPF19 (pre-mRNA processing factor 19)
- PRR12 (proline rich 12)
- PTBP1 (polypyrimidine tract binding protein 1)
- PUF60 (poly(U) binding splicing factor 60)
- RACGAP1 (Rac GTPase activating protein 1)
- RAD50 (RAD50 double strand break repair protein)
- RAVER1 (ribonucleoprotein, PTB binding 1)
- RBBP4 (RB binding protein 4, chromatin remodeling factor)
- RBP7 (retinol binding protein 7)
- RFC2 (replication factor C subunit 2)
- RFC3 (replication factor C subunit 3)
- RFC4 (replication factor C subunit 4)
- ROBO3 (roundabout guidance receptor 3)
- RPS27A (ribosomal protein S27a)
- RUVBL1 (RuvB like AAA ATPase 1)
- RUVBL2 (RuvB like AAA ATPase 2)
- SMARCC2 (SWI/SNF related BAF chromatin remodeling complex subunit C2)
- SNRNP200 (small nuclear ribonucleoprotein U5 subunit 200)
- SPTBN1 (spectrin beta, non-erythrocytic 1)
- TARDBP (TAR DNA binding protein)
- TBL3 (transducin beta like 3)
- TCOF1 (treacle ribosome biogenesis factor 1)
- TOP2A (DNA topoisomerase II alpha)
- TOP2B (DNA topoisomerase II beta)
- TRIM28 (tripartite motif containing 28)
- TUBA1B (tubulin alpha 1b)
- TUBA3E (tubulin alpha 3e)
- TUBB (tubulin beta class I)
- TUBB4B (tubulin beta 4B class IVb)
- TUBB6 (tubulin beta 6 class V)
- VIM (vimentin)
- WRNIP1 (WRN helicase interacting protein 1)
- XPO1 (exportin 1)
